Organism: Homo sapiens
Source: ChEA3, GTEx co-expression library
Content: the 300 genes whose expression follows the factor's most closely across GTEx samples

Co-expressed genes (300):
HNF1A-AS1 ARSD FOXA2 SLC41A2 FOXA3 STARD10 GPR39 PALM3 SLC4A2 PDIA5 PXMP2 LINC00261 CASP6 SLC35D2 RAB17 DAP CACFD1 FZD5 PBLD ABCC3 LINC00543 PRR15L HNF1A GPRC5C C9orf152
AKR7A3 TM9SF3 ADH1C SMIM22 MGAT4B AKR7L SFXN2 SLC35D1 PCCA LSR ATP8B1 MOGS KRTCAP3 MLEC ACSM3 SGK2 TOM1L1 SLC35B3 IQGAP2 RRBP1 BCAT2 SIDT2 MIA2 ERN2 NAGLU
SPR CLPTM1L RNF128 PGCKA1 TIMCC SUCLG2 TTC38 SLC39A7 CREB3L1 VSIG2 KDELR2 REP15 TST ALDH1A1 SLC25A38 ABHD14B SEMA4G DNAJC22 CD164 SEPSECS FOXP4 MECOM SMPDL3B GATA6-AS1 CIAO2A
GLB1 MAP3K21 FUCA2 MUC1 BAIAP2L1 TRIM50 CYB5A HMGCS2 ACP2 ZNF888 ERGIC1 TM9SF2 SEC16B HDHD3 TOX3 FMO5 SLC25A16 PLA2G10 GATA6 NCOA7-AS1 SLC35A3 ACAD10 BCKDHB ARHGEF28 HNF4A
LLGL2 RASSF6 COG3 HPN BTD SLC9A2 MCCC1 IHH ASL TMED2 SLC2A10 SLC38A10 XYLT2 MIA3 MUC6 TMEM220-AS1 PIGO GANAB TMEM161B LRRC31 P4HB UGDH SLC33A1 SLC37A4 ALG2
KDELR1 OCEL1 CAPN9 NR2F6 MPST EDEM3 MTARC2 ALG5 SH2D4A PMPCB SLC44A4 NAT1 COPG1 PLPP6 KCTD14 HMGCL SRPRA GFPT1 TMC4 SND1 TMEM220 LMAN1 TMEM248 PRELID2 AKR1A1
SURF4 SLC25A5 NUDT16L2P DDOST SEC61A1 LRRC59 FAM120A YIPF3 TTC17 ERLIN2 TMPRSS2 OSBPL7 DM1-AS SSR2 SYNPR-AS1 ALG1 MCIDAS SERPINA4 ERO1B RRS1-DT NLRP9 KCNQ1 CA9 WDR5B SERP1
TMEM238L SLC17A4 CCNG1 LINC00365 ANXA4 LINC01687 LBX2-AS1 ERI2 SLC9A4 HERPUD1 RBM47 TBC1D8B STT3A RER1 PRKAB1 ATP4A ARHGAP18 UGT2B15 SDF4 ZKSCAN1 ATP4B LINC01843 TMBIM6 TM9SF1 SEPHS2
DPAGT1 KLC4 LPCAT3 FOXP4-AS1 P2RX4 PLEKHJ1 SLC30A5 TMEM97 CBLIF CYP3A5 ARSL CRYZ SMIM14 ANXA10 ZNF75D ECI2 NR0B2 SUMF2 SLC39A14 SLC39A5 CTPS2 CLIC6 PSKH1 CERS2 TMEM192
ERP29 MPDU1 KCNE2 SYVN1 AKR1C3 TMEM171 GALE CRYZL2P VAV2 MBL1P SLC26A6 CA2 CPT2 SLC43A1 FANCF KCNMB3 ALDH18A1 PIGM KRT18 ST6GALNAC1 PPCS CAPN5 PGC ZSCAN2 CMTM8
TTC31 GIPC2 LGR4 HSD17B2 LINC02381 HFE ZNF385A ZNF765 KLHDC2 STEAP3 SCP2 XYLB ABCC6P2 CRACR2B HYI UNC5CL ACTR3C TMEM51 TRIP11 TXNRD2 TXNDC11 SUOX QPRT WDR47 DDT
MCCC2 SHPK CBS CTSE CORO1B GLOD5 FNDC3A ERICH5 SLC44A3 PGAP6 CDC42EP1 ADI1 PDXDC1 TMCO1 RFLNA ELAC1 GNE SEC63 KRT8 TRIM74 CYSTM1 ZNF764 ABCC6 DSG2 SLC35G1

Transcription factor: ZNF69 (zinc finger protein 69)
